TIMM17A (Homo sapiens): relations recorded in curated interaction databases

TIMM17A interacts with ALDH3B2 (BioGRID) [PMID 33961781]; ALPP (HPRD) [PMID 17000644]; B3GALT5 (HPRD) [PMID 17000644]; BEND3 (HPRD) [PMID 17000644]; CHD8 (HPRD) [PMID 17000644]; CLEC16A (BioGRID) [PMID 36538041]; DHX30 (HPRD) [PMID 17000644]; DNAJC15 (IntAct/BioGRID) [PMID 23263864]; DNAJC19 (BioGRID) [PMID 20053669]; DUSP22 (BioGRID) [PMID 27432908]; ELOVL5 (IntAct/BioGRID) [PMID 27173435]; GLMP (BioGRID) [PMID 33961781]; H2BC21 (HPRD) [PMID 17000644]; HAP1 (IntAct/HPRD) [PMID 16169070]; HNF4A (BIND) [PMID 14988562]; KLK8 (BioGRID) [PMID 33961781]; MAGEA8 (BioGRID) [PMID 33961781]; MAX (BIND) [PMID 12808131]; MYC (BIND) [PMID 12808131]; P2RX5 (IntAct/BioGRID) [PMID 28514442, 33961781]; PAM16 (BioGRID) [PMID 20053669, 23263864]; PLEKHA4 (BioGRID) [PMID 31091453]; RANGAP1 (HPRD) [PMID 17000644]; RIPK4 (IntAct/BioGRID) [PMID 26972000]; ROMO1 (IntAct/BioGRID) [PMID 27173435].
TIMM17A interacts with SFXN3 (BioGRID) [PMID 22939629]; SRSF3 (BioGRID) [PMID 22939629]; STOM (HPRD) [PMID 17000644]; SUMO1 (HPRD) [PMID 17000644]; SUMO2 (HPRD) [PMID 17000644]; TAF1 (BIND) [PMID 12808131]; TIMM23 (HPRD) [PMID 10339406]; TIMM44 (BioGRID/HPRD) [PMID 10393182, 20053669]; TRIM25 (BioGRID) [PMID 29117863]; TUBA1A (IntAct/BioGRID) [PMID 21900206]; UBL5 (HPRD) [PMID 15620657]; VHL (IntAct) [PMID 17353931].
TIMM17A is in a complex with DNAJC15 (IntAct) [PMID 10339406, 14681455, 32074073]; DNAJC19 (IntAct) [PMID 10339406, 14681455, 32074073]; GRPEL1 (IntAct) [PMID 10339406, 14681455, 32074073]; GRPEL2 (IntAct) [PMID 10339406, 14681455, 32074073]; HSPA9 (IntAct) [PMID 10339406, 14681455, 32074073]; PAM16 (IntAct) [PMID 10339406, 14681455, 32074073]; ROMO1 (IntAct) [PMID 10339406, 14681455, 32074073]; TIMM17B (CORUM) [PMID 10339406]; TIMM21 (IntAct) [PMID 10339406, 14681455, 32074073]; TIMM23 (IntAct/CORUM) [PMID 8893850, 10339406, 14681455, 24315374, 32074073]; TIMM44 (IntAct/CORUM) [PMID 10339406, 14681455, 32074073]; TIMM50 (IntAct) [PMID 10339406, 14681455, 32074073].